Gene list: PANC0504
Species: Homo sapiens
Database: Harmonizome dataset CCLE Cell Line Gene Expression Profiles
Set type: cell line
Association: gene-cell line associations by differential expression of gene across cell lines
Measurement: gene expression by microarray

High expression (178):
PRDM14, SLC6A14, TMBIM1, DHRS9, FA2H, SLC35A1, MUCL3, FFAR4, KIF13B, SYT8, FER1L4, ANXA10, LOC100507054, CYP3A5, UPK3B, FLNB, ITGB4, PADI1, DTX2P1-UPK3BP1-PMS2P11, BTBD16, MYL2, PIK3C2G, INSC, TNNI2, CAPN9,
LOC100130502, BHLHE41, PSCA, NAT1, CD55, SMIM5, MMEL1, SLC4A11, NAPRT, C1orf116, MYRF, RGL3, ASAP2, INF2, SCEL, TSNARE1, EPS8L1, MUC5AC, DNM2, SAMD9, FPR1, SH3GL1, TCN1, SFTPA2, ARHGEF16,
VWA1, A4GALT, GSDMB, NOXO1, VSIG2, HYAL1, PLAAT4, HS3ST1, ALOX5, PGCKA1, SRRM5, ADAM8, FLJ23867, PLA2G10, CLDN18, XPA, KLK10, INSIG2, RASSF7, MST1R, DAPK1-IT1, CLIP4, PDE4C, IL1RN, AGRN,
PTTG1IP, ANXA11, VSIG1, REN, RHBDF1, B3GNT6, RP1, GIPC1, FAXDC2, MUC16, PTPRH, SMPD3, ZNF488, PLXNB2, POLN, TLCD2, ABLIM3, MAN2B2, SH2D1B, TNFRSF21, TBC1D22A, NR1H3, CLIC5, LDLR, SLC16A5,
CXorf38, SGSM3, PRSS3, LY6D, DAPK1, SLC26A9, TFF2, TLR3, SH3D19, CLDN23, ITPK1-AS1, PRSS1, LIFR-AS1, DDX60L, TNFSF11, FLII, PMEPA1, ZSCAN4, A2ML1, EZR, SULT2B1, LPCAT4, XRCC4, PLCD3, CYP3A43,
NPFFR2, TRMT44, PODXL, TGM2, KHNYN, IGHV3-73, TMEM174, KCP, ZNF185, SPRR1B, PKD1L2, CYSTM1, RDH11, CAPRIN2, SH2D3A, CRCT1, RASA1, ANKRD10, ESAM, DHRS1, LIPG, RHBDL2, ECHS1, SAMD9L, PTK6,
GALNT12, GABRP, WNT10A, LGALS3BP, CASP7, PTPRR, CTSE, B3GNT3, SRI, UNC13D, TMC5, MIEF2, BTBD10, TRPV4, TNFAIP2, CST2, LOXL4, CLCN4, DPP9, ALDH1A3, FUT3, SACK1C, MROH6, CCER1, HERC6,
CLCA3P, TXK, FBXL2

Low expression (204):
PHF13 RTF1 LGALS13 IRF7 SCN2B SOST ELP2 OR1C1 SENP2 COL25A1 GTSE1-DT ADGRE3 TMEM116 TMPRSS12 ZMYND10 NPHP4 NOL9 MEX3C KRT37 RNF38 MAP3K7 PCDHA9 TMEM41A CRP FCGR3B
RBBP5 MKRN7P TLDC2 ZCCHC13 ISM2 SLC14A2 SHISAL2A TCF15 CFAP53 ZBTB48 NPY ELAC1 MAGEC1 IP6K3 SKIC2 CATSPERT LOC100289098 SWT1 ME2 HDAC10 CCDC13 PTH2R TTI1 LOC646214 ENO3
SPARCL1 TMCO2 OR5E1P STATH NOBOX TDRD5 CENPH CRMP1 NXPE4 UBR5 PTGDR2 STGC3 AMER1 LOC285627 MYOCD MMUT ABCB7 HSPB6 BRD9 ADAM7 ZSCAN1 DPH5 IMPG1 MS4A15 RRH
ATOH1 SMAD4 JPH3 ZNF93 EMID1 ARMH1 SPATA45 FAAP24 SLC25A32 M1AP APOBEC4 KRTAP5-9 HESX1 LINC02145 LRCH2 IGHV3-72 GRM3 DEFB125 MEAF6 KPNA1 DCUN1D5 RNF115 KLK14 NLRP10 FBXL21P
ZNF343 PRELP DLG1 ENPP6 PCDHAC1 WAC PRPF3 CTIF CCSAP SHE TAF2 NFATC2 MPO GPR52 NXPE1 LEP LOH12CR2 ABL1 SERPINA12 SLC30A5 KRTAP2-2 GMNC KIF17 SPATA31G1 KLHL4
WASHC5 KASH5 PPIP5K2 SST GPR183 LOC100506922 LRP4 SIRT1 F13A1 C3orf80 LOC100506403 SLC25A34 NAPSB PXDNL RAD17 C5 UBAC1 ATP6V1C1 LOC441666 TEX56P PPP2R5A SGTB OR1A1 ARSB DNASE1L3
TAS1R2 PLIN1 BTBD6 SEC61A2 NLN LMX1B OTOS FBXO10 NLRP11 DCAF13 KLF1 PAK2 FBLN2 JPH4 NRIP2 GRIN3B POLR3C TTC41P PKD1 DLL3 MXI1 KCNMB1 PRM2 SDE2 PRPH2
WFDC1 WDR27 ATOH8 CHRNA9 MRPL9 DNAJB6 ERVFRD-1 SASH3 CYS1 FBXO36 CDC25B LOC100286922 KEL LRRC55 ZNF253 LIX1 COL26A1 GTF2E1 PURB APOA4 PTPRS ZC3H11A OLFML2B HSF2 CRTAC1
NECAB2 MLLT10 NALF2 TAS2R14
